# AMP

Organism: Homo sapiens
Source: Harmonizome dataset MW Enzyme Metabolite Associations
Set type: metabolite
Association: protein-metabolite associations from low-throughput or high-throughput metabolomics studies
Measurement: association by data aggregation

Genes (81):
- AARS1 (alanyl-tRNA synthetase 1)
- AARS2 (alanyl-tRNA synthetase 2, mitochondrial)
- ACSL1 (acyl-CoA synthetase long chain family member 1)
- ACSL3 (acyl-CoA synthetase long chain family member 3)
- ACSL4 (acyl-CoA synthetase long chain family member 4)
- ACSL5 (acyl-CoA synthetase long chain family member 5)
- ACSL6 (acyl-CoA synthetase long chain family member 6)
- ACSM1 (acyl-CoA synthetase medium chain family member 1)
- ACSM2A (acyl-CoA synthetase medium chain family member 2A)
- ACSM2B (acyl-CoA synthetase medium chain family member 2B)
- ACSM4 (acyl-CoA synthetase medium chain family member 4)
- ACSM5 (acyl-CoA synthetase medium chain family member 5)
- ACSS1 (acyl-CoA synthetase short chain family member 1)
- ACSS2 (acyl-CoA synthetase short chain family member 2)
- ACSS3 (acyl-CoA synthetase short chain family member 3)
- ADK (adenosine kinase)
- ADSL (adenylosuccinate lyase)
- AK1 (adenylate kinase 1)
- AK2 (adenylate kinase 2)
- AK4 (adenylate kinase 4)
- AK5 (adenylate kinase 5)
- AMPD1 (adenosine monophosphate deaminase 1)
- AMPD2 (adenosine monophosphate deaminase 2)
- AMPD3 (adenosine monophosphate deaminase 3)
- APRT (adenine phosphoribosyltransferase)
- ASNS (asparagine synthetase (glutamine-hydrolyzing))
- ASS1 (argininosuccinate synthase 1)
- CARS1 (cysteinyl-tRNA synthetase 1)
- CARS2 (cysteinyl-tRNA synthetase 2, mitochondrial)
- DARS1 (aspartyl-tRNA synthetase 1)
- DARS2 (aspartyl-tRNA synthetase 2, mitochondrial)
- DPH6 (diphthamine biosynthesis 6)
- EARS2 (glutamyl-tRNA synthetase 2, mitochondrial)
- ENPP1 (ectonucleotide pyrophosphatase/phosphodiesterase 1)
- ENTPD8 (ectonucleoside triphosphate diphosphohydrolase 8)
- EPRS1 (glutamyl-prolyl-tRNA synthetase 1)
- FARS2 (phenylalanyl-tRNA synthetase 2, mitochondrial)
- FARSA (phenylalanyl-tRNA synthetase subunit alpha)
- FARSB (phenylalanyl-tRNA synthetase subunit beta)
- GARS1 (glycyl-tRNA synthetase 1)
- GMPS (guanosine monophosphate synthase)
- GPHN (gephyrin)
- HARS1 (histidyl-tRNA synthetase 1)
- HARS2 (histidyl-tRNA synthetase 2, mitochondrial)
- HLCS (holocarboxylase synthetase)
- IARS1 (isoleucyl-tRNA synthetase 1)
- IARS2 (isoleucyl-tRNA synthetase 2, mitochondrial)
- KARS1 (lysyl-tRNA synthetase 1)
- LARS1 (leucyl-tRNA synthetase 1)
- LARS2 (leucyl-tRNA synthetase 2, mitochondrial)
- LIG1 (DNA ligase 1)
- LIG3 (DNA ligase 3)
- LIG4 (DNA ligase 4)
- MARS1 (methionyl-tRNA synthetase 1)
- MARS2 (methionyl-tRNA synthetase 2, mitochondrial)
- MOCS3 (molybdenum cofactor synthesis 3)
- NADSYN1 (NAD synthetase 1)
- NARS1 (asparaginyl-tRNA synthetase 1)
- NARS2 (asparaginyl-tRNA synthetase 2, mitochondrial)
- NT5C1B-RDH14 (NT5C1B-RDH14 readthrough)
- NUDT12 (nudix hydrolase 12)
- NUDT5 (nudix hydrolase 5)
- PARS2 (prolyl-tRNA synthetase 2, mitochondrial)
- PPCS (phosphopantothenoylcysteine synthetase)
- PRPS1 (phosphoribosyl pyrophosphate synthetase 1)
- PRPS1L1 (phosphoribosyl pyrophosphate synthetase 1 like 1)
- PRPS2 (phosphoribosyl pyrophosphate synthetase 2)
- RARS1 (arginyl-tRNA synthetase 1)
- RARS2 (arginyl-tRNA synthetase 2, mitochondrial)
- SARS1 (seryl-tRNA synthetase 1)
- SARS2 (seryl-tRNA synthetase 2, mitochondrial)
- SEPHS2 (selenophosphate synthetase 2)
- SLC27A5 (solute carrier family 27 member 5)
- TARS1 (threonyl-tRNA synthetase 1)
- TARS2 (threonyl-tRNA synthetase 2, mitochondrial)
- TPK1 (thiamin pyrophosphokinase 1)
- VARS1 (valyl-tRNA synthetase 1)
- WARS1 (tryptophanyl-tRNA synthetase 1)
- WARS2 (tryptophanyl tRNA synthetase 2, mitochondrial)
- YARS1 (tyrosyl-tRNA synthetase 1)
- YARS2 (tyrosyl-tRNA synthetase 2)

Link: https://www.kegg.jp/entry/C00020
